GO term: synaptonemal complex organization
Species: Saccharomyces cerevisiae S288C
Database: Gene Ontology annotations
Description: A process that is carried out at the cellular level which results in the assembly, arrangement of constituent parts, or disassembly of a synaptonemal complex. A synaptonemal complex is a proteinaceous scaffold formed between homologous chromosomes during meiosis.
Identifier: GO:0070193
Synonyms: synaptonemal complex organisation
Parent terms: is a chromosome organization
Child terms with annotated genes: synaptonemal complex assembly (18); synaptonemal complex disassembly (1)
Aspect: biological process
Evidence codes: IMP mutant phenotype

Genes annotated directly (3):
- ECM11 (Ecm11p): involved in, IMP PMID:23326245
- GMC1 (putative oxidoreductase): involved in, IMP PMID:22194413
- GMC2 (Gmc2p): involved in, IMP PMID:22194413; IMP PMID:23326245

Further genes annotated to more specific terms (17):
AMA1, CDC28, CDC5, CST9, DMC1, HED1, HOP1, PDS5, REC8, RED1, SET1, SMC3, SPO11, SPO16, YCG1, YCS4, ZIP2
